TGIF2LX (TGFB induced factor homeobox 2 like X-linked)
Homo sapiens, ChEA3 tissue library, muscle

Content: genes co-expressed with the factor in samples of this tissue

Co-expressed genes (300):
CD24P2 RP11-517B11.6 IGLV2-5 KIR3DS1 SPACA5B RP11-368P15.2 MAGEA1 CTC-352P4.1 RBMY2QP RBMY1D TMCO5B SDHCP4 TSPY8 RP11-102D18.1 RBMY1J RP11-344N17.12 SDR42E1P4 RP11-440G2.2 CTD-2037K23.1 GKN3P CTD-2593A12.4 TRAV10 CST4 GLUD1P4 RP11-694I15.7
VCY VCY1B RP1-20N18.4 IFNA22P CLRN2 NEUROG3 MAGEC2 ABC12-47964100C23.1 CTD-2008P7.5 RP4-631H13.4 RP11-304C16.3 RBMY1A1 RP3-474G15.1 RP4-680D5.4 RP11-798K23.3 RP11-173D3.3 MRPL51P2 AP000435.3 RP1-85D24.3 RP11-388K12.3 RP11-529F4.1 XXBAC-BPG32J3.22 CATSPER4 RP11-655M14.4 RP11-963H1.1
KRTAP4-16 DADB-127H9.10 CYCSP25 AKIRIN1P1 RP11-107C16.2 RP11-362M19.1 CNN2P2 RP11-374M1.10 OR56B1 RP11-347C12.9 ADAM1A BNIP3P29 IGHVIII-13-1 KRTAP9-3 FGFR1OP2P1 LLNLF-191E4.2 RP11-167N4.5 RP11-552J9.6 PAGE1 PPIAP17 HLA-DQB3 IGLV3-17 GU182338.2 KRTAP13-5P RP11-168J5.2
RP11-598F17.2 RP11-774G5.1 IGKV2-14 RP1-91N13.1 KSR1P1 OR8I1P KRTAP3-4P OR1E1 MTCO1P56 OR4P1P CT47A10 CT47A2 CT47A3 CT47A4 CT47A5 CT47A8 CT47A9 IGHV3-25 CCL24 RP11-14J7.1 RP11-760D2.9 IGKV2-19 GU182360.3 IGHVII-53-1 RP4-655C5.7
DEFB112 IGKV3D-34 IGHVII-62-1 MTND4LP21 IGHVIII-25-1 IGHVII-26-2 IGHVII-49-1 RP11-548K12.13 IGHVIII-47-1 LL22NC03-48A11.14 DEFB114 RP11-467N20.6 IGHVII-22-1 IGHVII-15-1 IGHVIII-67-3 RP11-417P24.1 UBDP1 DEFB113 IGLV10-67 RP11-24P24.1 RP11-736K12.1 GU182339.12 GU182347.12 RP11-536C10.9 RP11-373F14.1
AC010141.1 AB019438.66 AC005042.1 AC006499.9 AC008622.1 AC008641.1 AC010154.2 AC011380.1 AC012363.1 AC016734.1 AC018902.1 AC022210.1 AC026449.1 AC055866.1 AC063956.1 AC063956.2 AC069499.1 AC073130.2 AC087651.1 AC098784.1 AC104581.1 AC105009.1 AC126407.1 AL049872.1 AL135842.1
AL138751.1 AL158839.1 AL162426.1 AL356135.1 AP000350.8 AP001888.1 CDY19P CH17-184J24.2 CH17-223I5.7 CR759815.1 CR847794.1 CTD-3216D2.4 DNAJC19P2 GU182339.6 GU182343.5 GU182351.11 GU182354.3 GU182354.5 GU182358.3 IGHD1-1 IGHD1-14 IGHD1-20 IGHD1-26 IGHD1-7 IGHD1OR15-1A
IGHD1OR15-1B IGHD2-21 IGHD3-16 IGHD4-11 IGHD4-17 IGHD4-23 IGHD4-4 IGHD4OR15-4A IGHD4OR15-4B IGHD5-12 IGHD5-18 IGHD5-24 IGHD5-5 IGHD5OR15-5A IGHD5OR15-5B IGHD6-13 IGHD6-19 IGHD6-25 IGHD6-6 IGHD7-27 IGHJ1P IGHV1OR16-2 IGHVII-40-1 IGHVIII-22-2 IGLV3-30
KRT18P53 KRTAP9-10P LL22NC03-23C6.15 MTCYBP6 MTND4LP25 NMTRS-TGA3-1 OFD1P13Y REXO1L9P RP1-66C13.2 RP11-1437A8.7 RP11-145M9.2 RP11-147B8.3 RP11-157B13.10 RP11-17E15.1 RP11-23E10.7 RP11-324E6.8 RP11-366N18.5 RP11-42I10.3 RP11-435I10.6 RP11-441G8.1 RP11-467N20.8 RP11-468N14.3 RP11-468N14.8 RP11-536P16.3 RP11-564H18.1
RP11-630H24.3 RP11-932O9.3 RP5-1174J21.1 RP6-166C19.18 RP6-166C19.23 RPL41P1 SPDYE13 ELOCP10 ELOCP34 ELOCP35 TEX28P1 TEX28P2 TRBD1 TRDD1 TRDD2 TRDD3 TRIM60P10Y TRIM60P8Y TRIM60P9Y TSPY16P TSPY21P USP9YP16 USP9YP23 USP9YP24 VN1R105P
WI2-1043J20.1 XXBAC-BCX105G6.11 YWHAEP2 ZNF736P12Y ZYXP1 CYP4F36P MTND2P3 PNPLA4P1 RP11-108F14.1 RP5-1014O16.10 SSX14P DLGAP5P1 TRAPPC2P7 RP11-275N1.3 RP11-373D7.1 GPM6BP1 GPM6BP2 KB-1582A10.2 RP1-85D24.4 TSPY18P TSPY19P TAAR7P RP11-429G17.2 GU182351.6 LL22NC03-84E4.8
WI2-2221J1.1 TUBB1P2 RPS29P28 CH17-184J24.3 CH17-184J24.4 CH17-220P3.1 CH17-220P3.2 CH17-220P3.3 RP5-1021I20.7 RP11-275O4.4 RP11-510N19.2 BRK1P2 GU182352.6 IGKV2D-38 RP11-790L1.3 TSPY23P USP9YP8 RP6-166C19.16 RP11-473E1.1 GU182353.5 GU182355.5 FAM197Y1P MTND6P1 RBMY1KP DEFA7P
